Organism: Rattus norvegicus
Source: miEAA, miRWalk GO mature

microRNAs (18):
rno-miR-1-3p, rno-miR-124-3p, rno-miR-132-3p, rno-miR-15a-5p, rno-miR-15b-5p, rno-miR-16-5p, rno-miR-208a-3p, rno-miR-21-5p, rno-miR-292-5p, rno-miR-29b-3p, rno-miR-30a-5p, rno-miR-30b-5p, rno-miR-30c-5p, rno-miR-30d-5p, rno-miR-30e-5p, rno-miR-322-5p, rno-miR-494-3p, rno-miR-98-5p

microRNA set: GO0051726 regulation of cell cycle
